Transcription factor: NR4A3 (nuclear receptor subfamily 4 group A member 3)
Species: Homo sapiens
Database: ChEA3 tissue library, other lower GI
Content: genes co-expressed with the factor in samples of this tissue

Co-expressed genes (300):
EGR3, CCN1, EGR2, KLF2, NR4A1, HAS1, CSRNP1, ATF3, CTSG, RTP5, CMA1, NFATC1, C11orf96, WNT9A, TRIB1, CXCL2, FGF16, CH507-42P11.8, PER1, GEM, DPT, RCAN1, HSPB8, RNF122, GALR2,
TPSAB1, NTM, MAP3K14, ITIH5, HDC, GPR17, FOSB, EBF2, PDLIM3, RPL6P5, PLXNB3, TNXB, MAS1LP1, RTL3, CNGA3, LMNA, SMYD1, BHLHE40, ADCYAP1, CCN2, KDM6B, HMCN2, TDRD10, SLC8A2, EMP1,
CSF1, ITPKB, OR2B11, TNFAIP3, HES4, RBPMS2, RP11-438L7.3, TPPP, PRIMA1, IQCJ-SCHIP1, DUSP1, RP11-64B16.2, RHOB, ZNF331, MMP19, MMP23A, NFKBIA, JUND, ZFP36, NTSR1, DUSP8, PLIN4, PI16, BOC, MIDEAS,
SACK1D, PCP4L1, APOLD1, BTG2, KCNQ4, GAS7, DUSP5, JDP2, HBEGF, AOC3, TP53INP2, CPA3, MAS1L, KLF4, NPAS4, ACKR3, C1QTNF3, CRY2, MAP3K8, PLN, SOCS3, PKD1P1, KCNA1, MAFK, MYH11,
PIM1, JUNB, CSRP1, NPIPA3, AC234582.2, EGR1, ASB2, ICAM1, AC255361.1, FOSL1, PLEKHG4, THBS4, DNM1P28, CEBPD, TNFAIP6, NPTX1, RP11-96J15.1, CCL2, DNAJB5, HOXC8, ADAMTS16, CACNA1C, CASQ2, NR4A2, RP11-761N21.2,
PGM5, IL4R, DDX3Y, TAMALIN, DES, SPEM2, C7, TSPAN18, TSPAN2, RGS1, KLF10, DPYSL3, MMP23B, ITGA7, ATP1A2, CCDC80, TAGLN, BDKRB1, CNN1, EHBP1L1, SPEG, TNXA, SMPX, KLF9, NFASC,
MAFF, HDAC4, CDH23, RPL30P4, HSPB1P1, PTGIS, SGCE, COL6A2, KDM5D, CHRM2, FHL1, SPRR2F, MRGPRD, CCL4L2, PTGS2, TSPAN11, DCLK1, SRF, IRF1, CPXM2, TPM1, MAPK4, PXDC1, CXCL3, RP11-402P6.13,
OR10V1, PSD, IRF2BPL, SVIL, PDZRN4, NFKB2, WNT11, PPP1R15A, CES5A, SELE, MCAM, HOXC6, FILIP1L, CAVIN1, LIMS2, RP11-309L24.6, PODN, CEBPB, RPL7P55, MCL1, IL10RA, RP4-641G12.4, MFAP5, ESYT2, SLC25A25,
NFKBIZ, RASSF5, MEF2D, CD34, SORBS1, IRGC, LILRB5, IGSF9B, CYB5D1, HMX1, IGHD, FCER2, CCL8, RGMA, MIDN, BCL3, FOSL2, MSRB3, NIPAL4, TNS1, CCDC69, SIGLEC1, ADAMTS14, DAAM2, CSPG4,
CDON, DMPK, MEOX1, NRP2, METRNL, NWD2, SOD3, ACACB, CYTH1, ACTG2, PIM3, RGS5, SERPINE1, TBC1D3K, MYL9, PDE1B, ANGPTL1, AC010492.4, NIBAN1, MYADM, KCNH2, COL5A3, NGFR, KRT25, TMEM278,
MIB2, SMTN, SLC29A1, CBX7, CCL21, PPP1R16B, MN1, TUBB2A, AGTR1, KLHL29, PCSK7, ELN, COL8A2, RGS8, CACNA1H, TNFRSF12A, CSF1R, CD19, PPP1R12B, ARHGAP4, GIPC3, GALNT16, KCNN3, SLITRK3, SLIT2,
RP11-958N24.2, NLRP1, JAM2, TPM2, SYNM, USP9YP2, RALGDS, KLF6, CCDC9B, GPR31, DEFA4, WNT10B, ADCY5, RP11-402P6.12, MICAL3, GOLGA6L11P, DUSP10, RPL23AP93, CLEC2L, PLCB2, NFKBID, PNRC1, SLC2A3, MMP28, HNRNPA1P63
